Set: GOBP_REGULATION_OF_REACTIVE_OXYGEN_SPECIES_METABOLIC_PROCESS
Species: Homo sapiens
Database: MSigDB 2026.2.Hs, GO biological process
Description: regulation of reactive oxygen species metabolic process
Exact source: GO:2000377

Members (140):
PLIN5, PRKN, NOX5, CFLAR, CCN6, NOXA1, GADD45A, DHRS4, ARF4, GRB2, PARK7, ITGB2, SOD1, PPARA, CD177, ELAVL1, GCH1, G6PD, MPV17L, RAC2, BRCA1, ADGRB1, CD36, SLC25A33, NFE2L2,
CA3, CRP, PRKCD, CBR1, DHFR, ABCD1, DUOXA2, FBLN5, LCN2, RHOA, MMP3, DUOXA1, SLC5A3, SNCA, SYK, TGFBR2, MIR181A2, FPR2, ITGAM, GSTP1, SIRT5, COXFA4L2, NDUFC2, AKR1C3, PLCG2,
PRKCE, PDK3, PINK1, TYROBP, MAPT, GRIN1, MIR21, FAS, HDAC6, DCXR, STAT3, AGTR1, ZNF205, STK17A, AGT, THBS1, MIR24-1, MT3, TP53, VDAC1, F2RL1, HIF1A, MAP3K7, RNF41, MAPK14,
DHFRP1, SIRT3, MIR675, TNF, CLEC7A, BST1, MYCN, CYBA, COQ7, ARG2, SIRT2, SPHK2, RAB27A, ADCY10, SOD2, PARL, RIPK1, PAGE4, F2, SLC18A2, ATP7A, LEP, TFAP2A, RIPK3, PAX2,
TGFB1, TRAP1, FYN, SIRPA, RAC1, PID1, ABCB7, ROMO1, BMP7, AKR1C1, SHC1, MIR590, TLR6, CYP1B1, PIKFYVE, ATOX1, CRYAB, MIR27B, LRRK2, PDGFRB, GNAI2, BCO2, ABCD2, TSPO, PDGFB,
UCP1, ALOX5, HVCN1, TLR4, EIF6, FOXM1, HP, APP, ACE2, INS, CDKN1A, ZC3H12A, ACOD1, NOXO1, PON3
